Organism: Mus musculus
Source: MSigDB 2026.2.Mm, Mammalian Phenotype Ontology

Members (5):
- Fras1 (Fraser extracellular matrix complex subunit 1)
- Gsk3b (glycogen synthase kinase 3 beta)
- Spry2 (sprouty RTK signaling antagonist 2)
- Tgfb3 (transforming growth factor, beta 3)
- Zfhx4 (zinc finger homeodomain 4)

Gene set: MP_COMPLETE_CLEFT_PALATE
fissure of the palate that involves the full length of both the primary and secondary palates
Exact source: MP:0021213
